Organism: Canis lupus familiaris
Source: Gene Ontology annotations
Aspect: biological process
Evidence codes: IEA electronic annotation; ISS sequence or structural similarity

Genes annotated directly (2):
- IL6 (interleukin 6): involved in, IEA; ISS
- PASK (PAS domain containing serine/threonine kinase): involved in, IEA

Further genes annotated to more specific terms (4):
CRH, FFAR4, LEP, SRRM3

GO term: regulation of glucagon secretion
Any process that modulates the frequency, rate or extent of the regulated release of glucagon.
Identifier: GO:0070092
Parent terms: is a regulation of peptide hormone secretion
Regulates: regulates glucagon secretion
Child terms with annotated genes: negative regulation of glucagon secretion (3); positive regulation of glucagon secretion (1)
